Alexander Disease
Homo sapiens, DisGeNET, all sources

UMLS: C0270726
Class: Disease or Syndrome

Score 0.3 or more (1):
- GFAP (glial fibrillary acidic protein)

Score below 0.1, mostly text-mined (26):
DES CRYAB HSPB1 HSPB2 HSPB3 GABPA NFE2L2 AVP CASP3 CASP6 CD38 CHI3L1 COL4A1 MAPK14 MTOR ITPR2 KRT8 PLEC SLC1A2 SNCA TRH BTG3 WDHD1 SYNM TARDBP
HSPB8
